Organism: Mus musculus
Source: miEAA, miRTarBase mature

microRNAs (9):
- mmu-miR-3071-5p
- mmu-miR-3079-3p
- mmu-miR-3102-3p
- mmu-miR-323-3p
- mmu-miR-329-3p
- mmu-miR-362-3p
- mmu-miR-466i-3p
- mmu-miR-5098
- mmu-miR-669h-5p

microRNA set: Tyw1
